# 15583081-Table2

Organism: Homo sapiens
Source: Harmonizome dataset GeneSigDB Published Gene Signatures
Set type: PubMedID
Association: gene-PubMedID associations by PubMedID of publication reporting gene signature
Measurement: association by data aggregation

Genes (25):
- LPAR2 (lysophosphatidic acid receptor 2)
- NFAT5 (nuclear factor of activated T cells 5)
- ST13 (ST13 Hsp70 interacting protein)
- HAPLN4 (hyaluronan and proteoglycan link protein 4)
- VPS9D1 (VPS9 domain containing 1)
- SOD2 (superoxide dismutase 2)
- AKIRIN1 (akirin 1)
- IL17RA (interleukin 17 receptor A)
- PIGB (phosphatidylinositol glycan anchor biosynthesis class B)
- UQCRB (ubiquinol-cytochrome c reductase binding protein)
- USP34 (ubiquitin specific peptidase 34)
- PGF (placental growth factor)
- LILRA6 (leukocyte immunoglobulin like receptor A6)
- SCD5 (stearoyl-CoA desaturase 5)
- NAIP (NLR family apoptosis inhibitory protein)
- TMT1A (thiol methyltransferase 1A)
- ARRB2 (arrestin beta 2)
- APC (APC regulator of Wnt signaling pathway)
- BTF3 (basic transcription factor 3)
- HAUS2 (HAUS augmin like complex subunit 2)
- TERF2IP (TERF2 interacting protein)
- CFLAR (CASP8 and FADD like apoptosis regulator)
- SLC16A3 (solute carrier family 16 member 3)
- NPEPPS (aminopeptidase puromycin sensitive)
- CUL4A (cullin 4A)

Study: PMID:15583081
Link: http://genesigdb.org/genesigdb/signaturedetail.jsp?signatureId=15583081-Table2
